microRNA set: HOMER2
Species: Homo sapiens
Database: miEAA, miRTarBase mature

microRNAs (10):
hsa-miR-214-3p, hsa-miR-485-3p, hsa-miR-5007-5p, hsa-miR-761, hsa-miR-375-3p, hsa-miR-539-3p, hsa-miR-922, hsa-miR-103a-2-5p, hsa-miR-3619-5p, hsa-miR-4291
